Organism: Homo sapiens
Source: Enrichr library Rummagene signatures
Set type: gene sets mined from supplementary tables of open-access papers
Resource: https://rummagene.com/

Labelled up (294):
FETUB PYGO2 CCNL1 STMN3 ABCB8 NEU3 CTHRC1 RASA2 DHX36 MMP16 ATP11B KANK2 PPP2R3A PDCD10 PRPF6 SERPINH1 CLDN18 ATR ATP1B3 NMNAT3 LRATD2 APOD TSPYL5 AVPR2 ZNF333
PRKAG2 ECT2 RPL18A KCNQ3 RELT SLC30A8 UQCRB PPP1R3D ARC PTN WDR86 ASAP1 GIMAP8 ZNF775 TRIB1 EFNA3 GPR87 SHC1 SAMD7 KLHL24 YEATS2 CHRD GK5 SERPINI1 NCBP2L
PEX5L EXOSC4 CLK2 COPB2 BIRC7 CSMD3 ASXL1 LIPH LGI4 SRMS WDR83 DECR1 OPA1 KCTD15 DENND3 CCN4 CFAP418 CAPRIN2 RECQL ZNF124 PLEKHF2 EMC2 DGKI KNG1 DNAJB1
SEMA5A ITPR2 SLC6A18 RTEL1 RHPN2 FYTTD1 SLC17A9 SLC37A3 HSPB6 RGS19 CDK5 COL9A3 UBA2 RIDA NFIX RHPN1 KHDRBS3 GIMAP4 CDH26 LY6K RMDN1 PARP10 SMCP KCTD14 GDNF
BST2 VPS8 DAP3 ODF1 ETV2 SQLE CA3 LRP12 ZSWIM2 NCEH1 MNX1 TAF2 TTC14 SOX14 H1-3 PDP1 NIPAL2 PABPC3 DDX49 EIF2B5 SLC7A13 FFAR2 IGF2BP2 GIMAP6 RRM2B
GARRE1 P2RY13 B3GNT5 RTP4 TM4SF19 NDRG1 TP63 MECP2 GFUS FAM187B AKR1C4 AQP11 RBM12B E2F5 VIRMA RAI14 STK3 GEM ACTL6A PTPRN2 CYP11B2 CEBPG EMSY SPAG1 PEX2
GPR160 FAM131B CLSTN2 DNAH5 ST6GAL1 DCUN1D1 CYP11B1 GNAS FBXL7 AKR1C3 PIK3CB LMLN ZFP82 PIK3CA ZMAT3 SPATA16 FXYD1 SCN1B LRRC31 PLAAT1 THPO VPS28 GDPD4 FZD6 DSCC1
TRA2B STMN2 SLC27A1 DNAJB11 PYCR3 BRCA1 NCBP2 CALR AGTR1 EHHADH MRPL13 DNAJB6 ELL THRSP GNB4 COL20A1 FARSA MYNN KRAS GATAD2B CLIP3 NPHS1 RFC4 ZNF670 PHF20L1
SDC2 GIMAP1 TMEM67 GIMAP5 IQCC ARHGEF2 MFN1 RPL35A ARFGAP1 KCTD21 MRPL47 KRABD3 AGO2 PLD1 RHPN2P1 TBC1D31 CKS1B ACER3 BCL6 GPR171 MBNL1 AURKA TRIM24 AKR1C1 OTUD6B
PIP SCHIP1 DPYS SLITRK3 PHACTR3 NRROS DMKN TMEM209 GALNT11 PGPEP1 BRD9 DPY19L4 YEATS4 PRODH2 PIGX PABPC1 CMTR1 MTSS1 KIFC2 CUL1 ECE2 MCCC1 CA1 PLVAP ENY2
COPE IGSF10 P2RY1 COLEC10 EPHB3 RNF139 MYT1 SCRT1 ADGRB1 SS18L1 CLDN11 NCOA5 TRPV6 TRIM46 SLC39A4 PTCH2 KHDC4 TMEM74 AKR1C2 AZIN1 WDR37 EPPK1 PTX3 CASP2 PTK2
PIGZ RUBCN S100A14 ADIPOQ OPLAH FATE1 FGF12 ZC3HAV1 NUP205 ACOT11 GMPS INTS4 GOLIM4 PPM1L SMC4 CTSZ DNAJC19 COMMD5 ZNF136

Gene list: PMC4590705-13062 2015 86 MOESM1 ESM.xlsx-Gene A - Gene B UP-Unnamed 1
Study: PMC4590705
